defense response
Drosophila melanogaster, Gene Ontology annotations

Reactions, triggered in response to the presence of a foreign body or the occurrence of an injury, which result in restriction of damage to the organism attacked or prevention/recovery from the infection caused by the attack.

Identifier: GO:0006952
Synonyms: defence response; physiological defense response
Parent terms: is a response to stress
Child terms with annotated genes: behavioral defense response (3); defense response to insect (9); defense response to oomycetes (1); defense response to bacterium (220); defense response to fungus (50); defense response to virus (52); defense response to other organism (262)
Aspect: biological process
Further genes annotated only to more specific terms: 442
Evidence codes: IBA biological aspect of ancestor; IDA direct assay; IEA electronic annotation; IMP mutant phenotype; ISS sequence or structural similarity; NAS non-traceable author statement

Genes annotated directly (10):
- Duox (Dual oxidase): involved in, IBA
- BomS2 (Bomanin Short 2): involved in, NAS PMID:12171930; IEA
- CG10433 (uncharacterized protein): involved in, ISS PMID:15345744
- BomS5 (Bomanin Short 5): involved in, IEA; ISS PMID:19234471
- Dso1 (Daisho1): involved in, NAS PMID:12171930
- CG9029 (uncharacterized protein): involved in, ISS PMID:15345744
- msopa (male-specific opa containing gene): involved in, ISS PMID:15345744
- Nox (NADPH oxidase): involved in, IBA
- Stat92E (Signal-transducer and activator of transcription protein at 92E): involved in, IDA PMID:10764759; IBA
- Dredd (Death related ced-3/Nedd2-like caspase): involved in, IMP PMID:10898983

Genes annotated directly: involved in, IEA (11):
- BomBc1 (Bomanin Bicipital 1)
- BomS6 (Bomanin Short 6)
- BomS3 (Bomanin Short 3)
- Syx16 (Syntaxin 16)
- CG42500 (uncharacterized protein)
- BomT2 (Bomanin Tailed 2)
- Drsl6 (Drosomycin-like 6)
- BomS1 (Bomanin Short 1)
- BomS4 (Bomanin Short 4)
- BomBc2 (Bomanin Bicipital 2)
- Def (Defensin)

Genes annotated directly: involved in, IEA; IBA (6):
- Drs (Drosomycin)
- Drsl1 (Drosomycin-like 1)
- Drsl2 (Drosomycin-like 2)
- Drsl3 (Drosomycin-like 3)
- Drsl4 (Drosomycin-like 4)
- Drsl5 (Drosomycin-like 5)
